Organism: Homo sapiens
Source: DisGeNET, all sources
Class: Neoplastic Process

Score 0.3 or more (36):
- MYC (MYC proto-oncogene, bHLH transcription factor)
- TCF3 (transcription factor 3)
- PBX1 (PBX homeobox 1)
- CDKN2A (cyclin dependent kinase inhibitor 2A)
- IGH (immunoglobulin heavy locus)
- TP53 (tumor protein p53)
- PAX5 (paired box 5)
- BAX (BCL2 associated X, apoptosis regulator)
- BCR (BCR activator of RhoGEF and GTPase)
- SMARCA4 (SWI/SNF related BAF chromatin remodeling complex subunit ATPase 4)
- ID3 (inhibitor of DNA binding 3)
- BBC3 (BCL2 binding component 3)
- ABL1 (ABL proto-oncogene 1, non-receptor tyrosine kinase)
- RHOA (ras homolog family member A)
- KMT2A (lysine methyltransferase 2A)
- RUNX1 (RUNX family transcription factor 1)
- GNA13 (G protein subunit alpha 13)
- ETV6 (ETS variant transcription factor 6)
- FLT3 (fms related receptor tyrosine kinase 3)
- GATA3 (GATA binding protein 3)
- HLA-C (major histocompatibility complex, class I, C)
- HLF (HLF transcription factor, PAR bZIP family member)
- AFF1 (ALF transcription elongation factor 1)
- PC (pyruvate carboxylase)
- PDGFRA (platelet derived growth factor receptor alpha)
- PIK3R1 (phosphoinositide-3-kinase regulatory subunit 1)
- PIP4K2A (phosphatidylinositol-5-phosphate 4-kinase type 2 alpha)
- RET (ret proto-oncogene)
- ARID1A (AT-rich interaction domain 1A)
- IKZF1 (IKAROS family zinc finger 1)
- CCT6B (chaperonin containing TCP1 subunit 6B)
- FTCD (formimidoyltransferase cyclodeaminase)
- AUTS2 (activator of transcription and developmental regulator AUTS2)
- FOXP1 (forkhead box P1)
- SALL3 (spalt like transcription factor 3)
- A4GALT (alpha 1,4-galactosyltransferase (P1PK blood group))

Score 0.1 to 0.3 (21):
- FAS (Fas cell surface death receptor)
- FASLG (Fas ligand)
- RHOH (ras homolog family member H)
- BCL2 (BCL2 apoptosis regulator)
- BCL6 (BCL6 transcription repressor)
- CASP10 (caspase 10)
- MS4A1 (membrane spanning 4-domains A1)
- CD40 (CD40 molecule)
- IL10 (interleukin 10)
- IRF4 (interferon regulatory factor 4)
- MME (membrane metalloendopeptidase)
- PIK3CA (phosphatidylinositol-4,5-bisphosphate 3-kinase catalytic subunit alpha)
- PIK3CB (phosphatidylinositol-4,5-bisphosphate 3-kinase catalytic subunit beta)
- PIK3CD (phosphatidylinositol-4,5-bisphosphate 3-kinase catalytic subunit delta)
- PIK3CG (phosphatidylinositol-4,5-bisphosphate 3-kinase catalytic subunit gamma)
- PMS2 (PMS1 homolog 2, mismatch repair system component)
- PRKCD (protein kinase C delta)
- PDLIM7 (PDZ and LIM domain 7)
- RASGRP1 (RAS guanyl releasing protein 1)
- KRT20 (keratin 20)
- AICDA (activation induced cytidine deaminase)

Score below 0.1, mostly text-mined (499):
CD19, IL4, RTEL1, MIR155, AKT1, SH2D1A, PWWP3A, CD40LG, MDM2, SMUG1, FCER2, ICAM1, MCL1, MIR155HG, CD38, CD58, PVT1, STAT3, TCL1A, BCL2L11, APCS, CD44, EZH2, HLA-A, LGALS1,
PIM1, TGFB1, TNF, TCL1B, CASP3, CCND2, CCND3, TNFRSF8, CD79B, CDKN1B, CR2, DNMT3B, FGR, HSP90AA1, IFNA1, IFNA13, IL13, LMO2, MDM4, NFKB1, NPR2, PTEN, RBL2, SOX11, VEGFA,
VIM, LONP1, IGHV3-52, CD274, IGK, TLR9, MIR150, MIR29A, LOC102723407, LOC102724971, APP, ATM, BCL2L2, BMI1, CD6, CD28, ENTPD1, CDK4, CSF2, CSF3, NQO1, DNMT1, DOK1, ATN1, DUSP5,
E2F4, EGF, EGFR, ERBB2, FCGR3A, FCGR3B, FH, FHIT, FOXO1, GBA1, HIF1A, HSPA5, HTC2, IFNG, IGL, IL6, IL18, INSR, ITGAL, ITGB2, KIT, MGMT, NME1, NOS1, NOS2,
NPC1, PTPA, MAPK1, PTPN6, SLC16A1, SMARCA1, SYK, TIMP1, TP73, YY1, ZAP70, KMT2D, TNFSF13B, KLRK1, IGHV3-75, IGKV3-20, VPREB3, LEF1, DCLRE1C, ARHGAP24, DNER, TNFRSF13C, CLEC4D, BCRP2, MIR146A,
MIR17, MIR21, MICA, KLRC4-KLRK1, BCL2L2-PABPN1, COMMD3-BMI1, H3P10, ABL2, ADCYAP1R1, PLIN2, JAG1, ALB, ALOX5, APAF1, APEX1, BIRC3, XIAP, BIRC5, BMAL1, ARR3, ATF4, RERE, ATP2A3, B2M, BCL2A1,
BCL5, BCL7A, BCL9, BCRP4, BDNF, PRDM1, BMP6, BRCA1, BRAF, ZFP36L2, BTK, BVR1, C4A, C4B, CA2, SLC25A20, CAD, CALCA, CAPG, CASP9, CASR, CAT, CD22, TNFSF8, CD36,
CD47, CD59, CD69, CD70, CD79A, CD81, ADGRE5, CDC25C, CDK2, CDK6, CDKN1A, CDKN2B, CENPC, CGB3, CHGB, CKS1B, CMA1, PLK3, KLF6, ATF2, CRYZ, MAPK14, CSE1L, CSF3R, CST3,
CXADR, DAP, DDIT3, DDT, DDX3X, DUSP2, DUT, E2F1, ELN, ENO1, EP300, EPHB2, EPS8, ERN1, ESR2, ETS1, FANCB, FAU, FLI1, FN1, FRA8C, G6PD, GAPDH, GATA2, KAT2A,
OPN1MW, GDNF, GH1, GLB1, GLI1, GPER1, NR3C1, GSK3B, HELLS, HK2, HLA-DQA1, HMGA1, HNRNPK, ID4, IDH2, IFI27, IFNAR2, IGLC1, IGLC2, IGLC3, IGLC4, IGLC5, IGLC6, IL1B, IL2,
IL2RA, IL12RB2, IL13RA2, ING1, IRF5, ISG20, JAK1, JAK2, JUNB, LAMC2, LCN2, LGALS4, LGALS9, LIG4, SMAD1, MAX, MCM2, CD46, MET, MHS4, MIF, MKI67, ABCC1, MSH3, MST1R,
MYCN, NAB2, NAGLU, NCAM1, NUCLEOLIN, NFATC2, NFKB2, NFKBIA, NOTCH1, NOTCH2, PCBP1, PDK1, ABCB1, PIGA, PLCG2, PLK1, PMAIP1, POU2F2, PRKAR1A, PRKCA, PRKCB, MAPK3, MAPK11, MAPK10, MAP2K1,
PSMA6, PSMB6, PSMB8, PSMD9, PTGS2, PTK7, PTPRC, PVR, RAF1, RAG1, RANGAP1, RASA1, RGS1, RGS13, ROS1, RPN1, RPS6, SAT1, SCN7A, CCL17, CCL20, SDC1, CXCL12, SELP, SKP2,
SLC3A2, SMO, SOAT1, SPG7, SRM, STAT6, TAP1, TAP2, TRD, TFAP4, TFE3, TFRC, TGFA, TGFBR2, TPP2, TRAF3, TSC1, TSG101, TYK2, TYRO3, UCK2, UROD, VAV1, VPREB1, ZNF7,
DAP3, CXCR4, CDR3, NR0B2, CAMK1, LMO4, PSMG1, DYNLL1, TNFSF10, TNFSF9, RAB11A, TNFRSF6B, IL18RAP, IL18R1, NOL3, SPAG9, SLC16A4, SLC16A3, SMC3, MSC, KLF4, COG1, HERPUD1, HDAC9, NUAK1,
DLEC1, NR1I3, EBI3, DHRS9, TRIM13, DLEU1, TUBA1B, DLC1, CIB1, NOP56, ZNRD2, CXCL13, DCTN6, MASP2, PLK2, PPP1R13L, BRD8, C11orf58, MLLT11, IL24, WWP2, WDR5, RASSF1, POLI, KIFAP3,
TBC1D9, SIRT4, BRD4, SEC14L2, RBFOX2, PHGDH, SMR3A, AGO2, NAAA, HPGDS, MCAT, APOBEC3C, POLM, IGHV4-34, IGHV1-12, DLL1, TRDJ1, TRDD3, TRDC, MCTS1, SETD2, SENP1, ADGRE2, IL22, TMED7,
GMNN, HDAC7, NBAS, NLK, QPCTL, PINX1, CDCA7L, PBK, AKR1B10, HACE1, MIB1, FANCM, IL21, BACH2, CHAC1, RTL10, E2F8, NAA15, DUSP16, FCRL5, TCF7L1, CDCA7, MIXL1, CGB5, CGB8,
BMS1P20, PRRT2, NLRP3, MRGPRF, PIK3AP1, TMEM132D, CKS1BP7, SIRPA, GCSAM, SEC14L3, P2RY8, SERPINA9, ZC3H12D, TICAM2, ASPG, MIRLET7C, MIR127, MIR142, MIR143, MIR145, MIR15A, MIR197, MIR23A, MIR27B, MIR28,
MIR29B1, MIR29B2, MIR29C, MIR30B, MIR34B, MIR17HG, PIM3, ZFAS1, BCRP3, CXADRP1, OPN1MW2, CCR2, RNA28SN5, MEF2B, C4B_2, MIR1204, TMED7-TICAM2, LINC01672, MIR4728, DEL13Q14, OPN1MW3, RNA28SN4, RNA28S5, H3P23

Disease: Burkitt Lymphoma
UMLS: C0006413
